# dolichyldiphosphatase activity

Organism: Sus scrofa
Source: Gene Ontology annotations
Aspect: molecular function
Evidence codes: IBA biological aspect of ancestor; IEA electronic annotation

Catalysis of the reaction: a di-trans,poly-cis-dolichyl diphosphate + H2O = a di-trans,poly-cis-dolichyl phosphate + phosphate + H+.

Genes annotated directly (1):
- DOLPP1 (dolichyldiphosphatase 1): enables, IEA; IBA

Identifier: GO:0047874
Parent terms: is a polyprenyl diphosphate phosphatase activity
